# ZNF423 (zinc finger protein 423)

Organism: Homo sapiens
Source: TFLink, small- and large-scale evidence

Targets (923):
MFGE8, IDH1, CAMSAP1, KGD4, PCID2, PLEKHA2, MPHOSPH6, SPR, SOCS4, PTPN6, ALDH5A1, GGA3, HIGD2B, ZBTB1, KHDC1, CNOT2, LBX2, TARS1, NEBL, PIPOX, NREP, PPP2R5C, ZNF782, CUEDC1, EEF1A1,
EPHB6, SPX, SLC25A45, VAMP2, TBPL1, DLST, STK25, METTL23, SLC16A2, TLE5, MTCL1, TM9SF1, GPR146, CTIF, SGTB, MCRIP2, PGF, HSPA5, PRKAG2, ZNF703, PGGT1B, ZNF639, RBP1, RPIA, ATP6V0E2,
PDE7A, MEF2C, GGH, PPARG, HOXA10, HTR6, GFRA3, SIM1, LIN7B, MAPK9, TCEANC, WRAP73, VARS2, SLC6A8, GAA, DENND4B, CRIPT, SACK1E, BAG6, VPS13A, CEP170, PEX16, DYRK1B, VPS37A, TM7SF3,
CCZ1B, ZNF75D, ARID1B, TTC38, NOTCH2NLA, PTPA, ATXN1, MMAB, GPR3, NENF, SCRN2, DIS3L2, ROBO2, LGALS8, ING1, GOPC, MGAT4B, SPPL3, HOXB3, VTI1A, CS, PRDM11, ANKRD36C, HNRNPF, LMNB1,
KCNB1, PLEKHA5, AMDHD1, UBE3C, TMEM259, RPL9, UAP1, TMEM37, RAD52, REEP5, SQSTM1, PRKCH, DALRD3, YWHAQ, SNIP1, AIDA, KDM1A, BMP7, NFATC4, NRCAM, LIMS1, PIK3R1, BARX2, FIGNL1, RCOR1,
MRPL14, EIF4E1B, CYTH1, ITPR2, RHPN2, CREB3, CEP104, ACVR1B, PICALM, CYP4V2, ZNF503, ZNF607, CCT6A, TRIM33, WDR86, FBXO31, CHD4, LRFN4, KCTD11, ACTB, CHST3, LHFPL6, CSGALNACT1, CIP2A, MTG1,
IRF5, ITGB3BP, CNOT7, SERTAD3, RNF43, MARCHF7, VWA5B2, BROX, LAGE3, CCNQ, CA12, SAE1, UBE2G2, RGP1, TNRC18, BBS4, RILP, ANK1, YTHDF2, MFSD12, CADM4, RPS21, TBXA2R, TRIM47, CDK18,
FBXL5, HMGN2, DHRS3, CRTC3, TPM1, OLIG2, CHCT1, BMF, APBB2, PEX11A, ZNF501, CAGE1, CRTAP, MPP3, SH3GLB1, SLC16A6, WIPI2, HOXC4, CDK4, MTF1, NFE2L2, SPRY2, ARHGAP10, AVPI1, HLA-DMA,
KDM4B, SDCCAG8, SH2B3, THEM4, TSPAN5, CDK8, CYP2E1, RCOR3, SLCO4A1, FANK1, FBN2, CYP27B1, MNMIP1, RGS3, RRP9, AP3S2, SSBP2, PLS1, LTV1, HSPA12A, TLE6, ELL2, TC2N, PHF12, CD55,
ABT1, GBA2, PRCD, TUNAR, MPP2, SCNM1, RRAGD, ZNF143, RHOC, NDUFAF3, TMEM35B, DNM2, CDC42EP3, ABCB10, TLN1, ITPK1, PPM1L, VPS29, RUNX1, BBS2, DDX55, F8, CNTNAP2, PANK2, TMEM147,
FBXO7, CCDC38, GPR6, CDC42EP4, PTK6, GLT8D2, NEK8, BATF3, GINS4, TEP1, BCL7B, RARA, LRMDA, GSAP, TGFBR3L, TASOR2, RNF217, DPH7, PDZD7, RTL8B, CD24, CACNA2D4, SERPINF1, TSC22D4, BRCA1,
NBPF19, MTARC1, STX11, SLC16A11, GGNBP2, HDGF, TMEM185B, SETD5, DGKQ, LSM2, ACTN1, RIPK4, FPGS, ADGRE5, GSE1, ITM2B, ATF3, NUDT19, FGF11, TCFL5, OCLN, GINS3, SLC29A2, DIPK1A, CDC37,
FADS1, TRMT9B, CD99, RCBTB2, KIF21A, HCFC1, JAK2, TSPAN9, INAVA, PITPNC1, TWF2, LTBP3, MATK, TGM2, POLR3G, OSBPL9, GATA6, GNAQ, DUSP1, WASF2, SMAD2, RETREG1, STON1, IFNAR1, ERC1,
MADD, RNF130, TCEA2, SECISBP2, TUBGCP3, TIGD3, AMPD3, RSL24D1, GNA13, CNR1, TMEM105, SLC18B1, MIDN, TGFB1, SLC44A1, IDUA, CHLSN, USF2, RANBP9, EMB, CCDC110, ABCG4, TMEM63B, CMTM8, DDX59,
SLC25A35, FBXO6, PCNT, CUL4A, GCNT2, GCLM, FXR1, FLNA, SIAH2, SPSB4, NUS1, HCFC2, RNASEH2B, COL25A1, ADRB1, UBALD1, G0S2, TUT7, BRF1, ADCK2, TTI2, SH2B2, IGF2BP2, MRPL34, PAM,
KAZALD1, ATF7, ABTB1, ZNF140, ZNF449, SORBS3, SGK1, SYNJ1, THBS3, ITGB2, HLA-C, NPPB, MCOLN3, NACC2, ANTXR2, ATXN1L, ASAP2, MAN2C1, ZNF286B, LNPEP, RECQL5, FOXRED1, CLIC4, ACIN1, MBP,
PHF3, SPRED2, ATAD1, FRMD6, CBX3, JADE3, SYCE2, PKN2, IL5RA, IL6ST, ABCA2, EARS2, TRMT1, ZDHHC4, LZTS2, AGAP3, IFT25, CTDSP1, RNF207, EXTL3, ZBED4, PPP2CA, FUNDC2, CASP6, CUX1,
FNTA, MAGI2, BHLHE40, VPS26C, FLT3LG, PLEKHG5, ZNF517, CCDC169, CCZ1, C21orf58, ACAP3, CD37, GTPBP6, SART3, SLC16A3, EEF1D, DLEU1, PRC1, VGLL4, SPART, ITGA7, PCBP2, MTA3, TMEM91, NR4A1,
RNF150, MICAL1, C1QTNF1, SGK3, PDE1B, ZNF787, SLC3A2, TOB2, FHIP1A, PTGER2, HOMEZ, TMEM130, AQP6, TPRN, ZNF593, TIMM21, FBXO17, ZNF770, CBX2, RASEF, LDB3, MACIR, SVIL, DCLRE1A, CFAP52,
EPHB1, CCDC12, LARP1B, ZNF862, GSTK1, ZBTB7C, COL24A1, TMEM42, HERC6, TFRC, PLK3, CDC25B, TBC1D12, ENTPD6, TBC1D22A, MARF1, EMILIN2, FOXL1, DNAJC7, SOX18, WDHD1, NTN4, LTK, SEPHS1, RIOK1,
MNT, BLTP1, PDXK, PNRC1, SAMD11, CEBPA, IQGAP2, STX16, ZZEF1, ADORA2B, ZDHHC14, CCNI2, ZNF740, MTUS1, TXNL4A, SAMD13, GEMIN8, ATP23, DENND3, NSG1, B4GALT3, ORAI1, DPYSL4, FAIM, SMARCAD1,
TGFBR3, ANP32A, GPSM3, ALDH3A2, DNAI3, TP53TG5, POFUT3, STMN1, RNASET2, TGFB2, TOM1L2, TCP11L2, TSR1, FZD1, HMG20B, DYNLL1, DGKH, ADSL, ATG12, CCNL1, BRWD1, CABLES2, KAZN, DLC1, SIM2,
YKT6, ST6GALNAC6, WDR93, DTX3, LLGL2, TNK2, SLC38A2, IST1, ZMYM2, PITPNM2, UQCC5, ZNF641, LRRC42, SRSF9, APC, SCN1B, NAALAD2, GAS6, EIF4H, ABCF3, DENND5A, LAMB1, FASTKD3, METTL21A, B9D1,
LNX2, HEBP2, AAAS, NBEAL2, APC2, DHRS12, SLC25A42, FRMD5, EPCAM, ATP1A1, ZC3H4, KLHDC8B, ZBED11, GRK6, PPP1R3B, RO60, TMLHE, PDE8A, SLC20A2, ZNF436, OSGIN1, MAK16, SNX3, L3MBTL4, MYO3A,
TRIM24, CDC73, DPF1, HNRNPA2B1, MYOM2, TBX18, HOXB9, TRIB1, UBFD1, TPT1, PPP2R5A, HOXA3, ZBTB26, SPTBN5, CNP, ZDHHC6, PPP1R16A, STPG2, ADAMTS1, TRIP6, OXSR1, ATAD3A, CTDSP2, CFAP43, MISP3,
F12, JOSD1, KCNMB4, SNX10, METAP1, SGSM2, DST, PDLIM7, DDIT4, ANKRD36, KLHL32, NDE1, UCHL5, KRAS, MINAR1, ZNF10, BORA, SCD, RAI1, RALA, EML3, YARS1, TCF25, ANXA11, ZNF491,
GALNT6, HECTD1, CCDC74B, SDC4, LRRK2, MAX, PTPRG, USP32, TMEM263, TUBB4A, ITPR3, NEIL2, CCNE2, DGAT2, ETS2, SOS1, NME3, TAGLN2, COL13A1, ATOSA, DEXI, ANKRD18A, ULK3, XPOT, MAP1LC3B,
PNPLA3, EML2, MAP3K4, VARS1, NHSL3, MICU2, ATF7-NPFF, IFT88, PSPH, DLG3, SLC20A1, ROM1, CTSC, CDC20B, ZNF467, ZNF620, NPAS3, USP9X, RNPS1, SEMA4B, DBNDD2, SDC2, HERPUD1, SNCB, SLC1A1,
TRIOBP, ZC2HC1A, STOX2, TRNT1, IFNLR1, GCHFR, KMT5C, MGA, SEMA6A, POGLUT3, CYB5D2, PARP3, OGG1, PRDM10, LYPD1, GBA1, SPTB, CXADR, TMEM123, SLC31A2, RANGRF, MTRR, SRGAP1, CDK2AP2, GLUL,
ZBTB38, GLI3, MRPL38, MTF2, CPE, PWWP3A, DFFB, BLMH, TBCB, MPC1, CC2D2B, KRT8, CHPT1, SPTBN1, ETF1, MYADM, MBD6, METTL15, NAA16, BMPER, NAGLU, CDKN2A, PDGFA, UBTF, NTNG2,
GATA3, POLR1D, TCAP, DPCD, ZNF706, AP3S1, MNX1, TRIM14, RILPL1, MTX1, NPTX1, INPPL1, SLC16A1, NRP1, GREP1, KRTDAP, ARHGEF7, BRD2, IER2, NT5DC2, HSPA9, SYAP1, NCOA4, SQOR, RASGEF1B,
GALNT10, LIAS, RGS9, TNFAIP3, DAP, SLC4A2, YWHAE, HPSE, VPS72, KAT2B, PIGC, GMEB2, MEF2D, NAIF1, ADCY3, STOX1, TGIF1, MAP3K8, MVK, UTRN, MYO18A, CYP1B1, SOCS2, POMP, SPATA13,
OGFRL1, CBX4, RAD9B, DZIP3, FOXN3, MED13L, ARHGEF12, ISCA1, CASP7, TTC17, LAMC1, PPM1D, TSPAN4, CAPN1, TSPAN12, FBXO3, CFAP74, NXNL2, APP, CRY1, HOXB6, LDB1, TLCD1, PPP1R18, CBX8,
MLF2, TOP3B, SOHLH2, P2RX4, ACBD5, ACAA2, LTBP4, DPYSL2, KLHL24, KAT6B, PELP1, CSAD, RPL26, HNRNPA0, CCT6B, NIPAL4, THAP3, TRIM7, DRC10, AKAP10, FGD4, CCDC33, CASP8, KLF13, HACD3,
ASB1, LAMTOR2, BDKRB2, CASTOR3P, USP2, WNT11, ERICH1, TMEM187, SLC25A37, ARHGEF6, MBLAC2, TLE3, N4BP2L1, KIF18A, C15orf62, BLOC1S1, STK10, HNRNPU, QPCT, MAP3K5, FBXO15, MET, MTMR14, PNCK, STX8,
PUSL1, RAB37, PCGF1, ARHGEF17, CFAP206, UNC13D, ARL4A, SRPRA, R3HCC1, CDCA2, CALCOCO2, CCDC88B, CHD3, PDZD2, RALGAPA2, SMIM13, TRDMT1, HIPK3, PLD1, FGFR4, ANKRD18B, SPAG4, LHX1, MED12L, HDAC1,
ELMOD2, COQ10A, CKB, EXT2, HTR3A, QTGAL, ST6GALNAC2, STX16-NPEPL1, SLCO5A1, CROCC, KCTD9, RPS27L, SAMD4B, COXFA4, FGD3, EFNB2, RALGDS, JADE2, NRXN2, CAV1, PIKFYVE, SATB1, ADD3
